Organism: Homo sapiens
Source: Alliance of Genome Resources disease annotations
Evidence codes: IAGP association of genotype and phenotype

Associated genes (1):
- TSEN2 (tRNA splicing endonuclease subunit 2): implicated, IAGP

Disease: pontocerebellar hypoplasia type 2B
A severe pontocerebellar hypoplasia that is characterized by progressive microcephaly, clonus, dysphagia and failure to thrive, has material basis in autosomal recessive inheritance of mutation in the TSEN2 gene.
Identifier: DOID:0060268
Synonyms: PCH2B; TSEN2-RELATED CONDITION
Parent terms: is a autosomal recessive disease; is a pontocerebellar hypoplasia type 2
